MEGESTROL ACETATE
Homo sapiens, DSigDB

Evidence: approved drug, PubChem bioassay activity

Targets (7):
- AR (androgen receptor): Potency 0.0433 uM; Potency 0.0902 uM; Ratio Potency (uM) 0.346654 uM; Ratio Potency (uM) 0.422353 uM
- CYP2C9 (cytochrome P450 family 2 subfamily C member 9): IC50 10.0 uM
- NFE2L2 (NFE2 like bZIP transcription factor 2): Potency 0.7308 uM; Ratio Potency (uM) 10.8707 uM; Potency 11.8823 uM; Potency 19.3312 uM
- NPSR1 (neuropeptide S receptor 1): Potency 3.9811 uM
- NR3C1 (nuclear receptor subfamily 3 group C member 1): IC50 0.019 uM; Potency 0.0776 uM; Potency 0.091 uM
- PGR (progesterone receptor)
- TDP1 (tyrosyl-DNA phosphodiesterase 1): Potency 23.1093 uM
